fructose metabolic process
Canis lupus familiaris, Gene Ontology annotations

The chemical reactions and pathways involving fructose, the ketohexose arabino-2-hexulose. Fructose exists in a open chain form or as a ring compound. D-fructose is the sweetest of the sugars and is found free in a large number of fruits and honey.

Identifier: GO:0006000
Synonyms: fructose metabolism
Parent terms: is a hexose metabolic process
Child terms with annotated genes: fructose catabolic process (1); fructose biosynthetic process (1)
Aspect: biological process
Evidence codes: IEA electronic annotation

Genes annotated directly (3):
- FBP2 (fructose-bisphosphatase 2): involved in, IEA
- FBP1 (fructose-bisphosphatase 1): involved in, IEA
- KHK (ketohexokinase): involved in, IEA

Further genes annotated to more specific terms (2):
- SORD (sorbitol dehydrogenase)
- TKFC (triokinase and FMN cyclase)
